Organism: Homo sapiens
Source: Harmonizome dataset HMDB Metabolites of Enzymes
Set type: metabolite
Association: protein-metabolite associations by manual literature curation
Measurement: association by literature curation

Genes (34):
- APOA1 (apolipoprotein A1)
- APOA4 (apolipoprotein A4)
- APOA5 (apolipoprotein A5)
- APOB (apolipoprotein B)
- APOC3 (apolipoprotein C3)
- APOE (apolipoprotein E)
- CD36 (CD36 molecule (CD36 blood group))
- CEL (carboxyl ester lipase)
- CES1 (carboxylesterase 1)
- CETP (cholesteryl ester transfer protein)
- CPT1A (carnitine palmitoyltransferase 1A)
- CPT1B (carnitine palmitoyltransferase 1B)
- CPT2 (carnitine palmitoyltransferase 2)
- DGAT1 (diacylglycerol O-acyltransferase 1)
- DGAT2 (diacylglycerol O-acyltransferase 2)
- LIPA (lipase A, lysosomal acid type)
- LIPC (lipase C, hepatic type)
- LIPE (lipase E, hormone sensitive type)
- LIPF (lipase F, gastric type)
- LIPG (lipase G, endothelial type)
- LPL (lipoprotein lipase)
- MGLL (monoglyceride lipase)
- MOGAT1 (monoacylglycerol O-acyltransferase 1)
- MOGAT2 (monoacylglycerol O-acyltransferase 2)
- MOGAT3 (monoacylglycerol O-acyltransferase 3)
- MTTP (microsomal triglyceride transfer protein)
- P4HB (prolyl 4-hydroxylase subunit beta)
- PLB1 (phospholipase B1)
- PNLIP (pancreatic lipase)
- PNLIPRP1 (pancreatic lipase related protein 1)
- PNLIPRP2 (pancreatic lipase related protein 2 (gene/pseudogene))
- PNPLA3 (patatin like domain 3, 1-acylglycerol-3-phosphate O-acyltransferase)
- PNPLA4 (patatin like domain 4, phospholipase and triacylglycerol lipase)
- SLC27A1 (solute carrier family 27 member 1)

Set: TG(16:0/20:4(8Z,11Z,14Z,17Z)/20:3(5Z,8Z,11Z))
Link: http://www.hmdb.ca/metabolites/HMDB44539
